# deferoxamine

Organism: Homo sapiens
Source: DSigDB
Evidence: approved drug, ChEMBL activity

Targets (2):
- MMP2 (matrix metallopeptidase 2)
- MMP12 (matrix metallopeptidase 12)
